# CRTH2 antagonist

Organism: Homo sapiens
Source: Probes & Drugs

Targets (9):
- DRD2 (dopamine receptor D2): biochemical pActivity 5.43
- ADRA1D (adrenoceptor alpha 1D): biochemical pActivity 5.0
- SLC6A3 (solute carrier family 6 member 3): biochemical pActivity 6.43
- PTGDR2 (prostaglandin D2 receptor 2): antagonist; biochemical pActivity 8.6; cellular pActivity 8.6; drug target
- GABRA1 (gamma-aminobutyric acid type A receptor subunit alpha1): biochemical pActivity 5.95
- CYP2C9 (cytochrome P450 family 2 subfamily C member 9): biochemical pActivity 5.04
- PTGDR (prostaglandin D2 receptor): biochemical pActivity 6.22; cellular pActivity 6.43
- CYP3A4 (cytochrome P450 family 3 subfamily A member 4): biochemical pActivity 4.47
- TBXA2R (thromboxane A2 receptor): biochemical pActivity 5.42; cellular pActivity 5.42
